# negative regulation of inflammatory response to antigenic stimulus (GO:0002862)

Organism: Homo sapiens
Source: miEAA, GO Annotations indirect mature

microRNAs (408):
hsa-miR-665, hsa-miR-302c-3p, hsa-miR-6807-3p, hsa-miR-548e-5p, hsa-miR-520a-5p, hsa-miR-6743-5p, hsa-miR-4524a-3p, hsa-miR-6791-5p, hsa-miR-450a-1-3p, hsa-miR-1914-3p, hsa-miR-15a-5p, hsa-miR-6799-5p, hsa-miR-215-3p, hsa-miR-7112-5p, hsa-miR-6513-5p, hsa-miR-148a-3p, hsa-miR-19b-3p, hsa-miR-4330, hsa-miR-764, hsa-miR-7159-3p, hsa-miR-4505, hsa-miR-16-5p, hsa-miR-3689c, hsa-miR-4712-3p, hsa-miR-6499-3p,
hsa-miR-3122, hsa-miR-466, hsa-miR-30c-1-3p, hsa-miR-3135b, hsa-miR-3180-5p, hsa-miR-3152-5p, hsa-miR-4500, hsa-miR-1-3p, hsa-miR-4292, hsa-miR-6760-3p, hsa-miR-4486, hsa-miR-6875-3p, hsa-miR-548z, hsa-miR-5189-3p, hsa-miR-129-5p, hsa-miR-6805-5p, hsa-miR-765, hsa-miR-99b-3p, hsa-miR-4252, hsa-miR-3974, hsa-miR-4688, hsa-miR-19a-3p, hsa-miR-130b-3p, hsa-miR-6742-3p, hsa-miR-527,
hsa-miR-4482-3p, hsa-miR-3187-5p, hsa-miR-1208, hsa-miR-486-3p, hsa-miR-642b-3p, hsa-miR-7-5p, hsa-miR-766-5p, hsa-miR-4639-3p, hsa-miR-498-5p, hsa-miR-6732-5p, hsa-miR-4731-3p, hsa-let-7e-5p, hsa-miR-6888-5p, hsa-miR-4266, hsa-miR-335-3p, hsa-miR-7152-5p, hsa-miR-4768-3p, hsa-miR-128-3p, hsa-miR-6783-5p, hsa-miR-203a-3p, hsa-miR-6876-5p, hsa-miR-4719, hsa-miR-7107-5p, hsa-miR-4632-5p, hsa-miR-513b-5p,
hsa-miR-643, hsa-miR-23b-3p, hsa-miR-142-3p, hsa-miR-4659a-3p, hsa-miR-141-5p, hsa-miR-625-5p, hsa-miR-214-3p, hsa-miR-200c-3p, hsa-miR-6757-3p, hsa-miR-98-5p, hsa-miR-548x-3p, hsa-miR-2276-5p, hsa-miR-4685-3p, hsa-miR-548d-3p, hsa-miR-27a-3p, hsa-miR-221-3p, hsa-miR-502-5p, hsa-miR-4433a-3p, hsa-let-7a-5p, hsa-miR-4668-5p, hsa-miR-3158-5p, hsa-miR-148a-5p, hsa-miR-4755-5p, hsa-miR-3978, hsa-let-7c-5p,
hsa-miR-6773-3p, hsa-miR-1304-3p, hsa-miR-664b-3p, hsa-miR-125b-2-3p, hsa-miR-628-5p, hsa-miR-8084, hsa-miR-192-3p, hsa-miR-615-3p, hsa-miR-627-3p, hsa-miR-6721-5p, hsa-miR-10a-5p, hsa-miR-125b-5p, hsa-miR-3064-3p, hsa-miR-4476, hsa-miR-429, hsa-miR-92a-3p, hsa-miR-519a-3p, hsa-miR-135a-5p, hsa-miR-6885-3p, hsa-miR-518a-5p, hsa-miR-217-5p, hsa-miR-4278, hsa-miR-107, hsa-miR-532-5p, hsa-miR-5696,
hsa-miR-3672, hsa-miR-200a-3p, hsa-miR-4774-3p, hsa-miR-4776-3p, hsa-miR-140-3p, hsa-miR-3179, hsa-miR-4762-5p, hsa-miR-3685, hsa-miR-6777-5p, hsa-miR-6076, hsa-miR-6879-5p, hsa-miR-642a-5p, hsa-miR-4735-5p, hsa-miR-623, hsa-miR-204-5p, hsa-miR-1298-5p, hsa-miR-3689b-3p, hsa-miR-6867-3p, hsa-miR-6806-5p, hsa-miR-6783-3p, hsa-miR-6866-3p, hsa-miR-106a-5p, hsa-miR-4801, hsa-miR-548am-3p, hsa-miR-148b-3p,
hsa-miR-6885-5p, hsa-miR-8052, hsa-miR-6788-5p, hsa-miR-4726-5p, hsa-miR-222-3p, hsa-miR-200b-3p, hsa-miR-145-5p, hsa-miR-6759-3p, hsa-miR-4528, hsa-miR-384, hsa-miR-146b-5p, hsa-miR-199a-3p, hsa-miR-8076, hsa-miR-3678-3p, hsa-miR-143-5p, hsa-miR-1468-5p, hsa-miR-3187-3p, hsa-miR-590-3p, hsa-miR-4699-5p, hsa-miR-548ac, hsa-miR-3925-5p, hsa-miR-548c-3p, hsa-miR-548aj-3p, hsa-miR-6838-5p, hsa-miR-6739-5p,
hsa-miR-1288-5p, hsa-miR-573, hsa-miR-584-5p, hsa-miR-2682-3p, hsa-miR-5580-3p, hsa-miR-3916, hsa-miR-4418, hsa-miR-298, hsa-miR-4740-3p, hsa-miR-6852-5p, hsa-miR-4294, hsa-miR-3616-5p, hsa-miR-17-5p, hsa-miR-10b-3p, hsa-miR-103a-2-5p, hsa-miR-30b-3p, hsa-miR-6894-5p, hsa-miR-6794-3p, hsa-miR-4784, hsa-miR-93-3p, hsa-miR-1976, hsa-miR-4458, hsa-miR-211-5p, hsa-miR-3613-3p, hsa-miR-3143,
hsa-miR-4286, hsa-miR-186-3p, hsa-miR-383-3p, hsa-miR-6892-3p, hsa-miR-500a-3p, hsa-miR-195-5p, hsa-miR-33a-5p, hsa-miR-34b-3p, hsa-miR-6781-3p, hsa-miR-125a-5p, hsa-miR-6860, hsa-miR-3929, hsa-miR-6836-3p, hsa-miR-4524b-3p, hsa-miR-4738-5p, hsa-miR-513a-3p, hsa-miR-887-5p, hsa-miR-6766-5p, hsa-miR-33b-5p, hsa-miR-4284, hsa-miR-3178, hsa-miR-4640-5p, hsa-miR-224-5p, hsa-miR-548v, hsa-miR-4789-3p,
hsa-miR-1343-3p, hsa-miR-4795-5p, hsa-miR-188-5p, hsa-miR-548aw, hsa-miR-5189-5p, hsa-miR-6508-3p, hsa-miR-3153, hsa-miR-22-5p, hsa-miR-624-3p, hsa-miR-4775, hsa-miR-6731-5p, hsa-miR-525-5p, hsa-miR-155-5p, hsa-miR-1285-3p, hsa-miR-369-3p, hsa-miR-548h-3p, hsa-miR-6820-3p, hsa-miR-6735-5p, hsa-miR-1250-3p, hsa-let-7b-5p, hsa-miR-642a-3p, hsa-miR-548j-3p, hsa-miR-7106-5p, hsa-miR-4529-5p, hsa-miR-4724-3p,
hsa-miR-6778-5p, hsa-miR-5692a, hsa-miR-103a-3p, hsa-miR-365a-5p, hsa-miR-3137, hsa-miR-4779, hsa-miR-6747-3p, hsa-miR-8055, hsa-miR-7153-5p, hsa-miR-3606-3p, hsa-miR-4423-5p, hsa-miR-4693-3p, hsa-miR-668-3p, hsa-miR-5787, hsa-miR-4683, hsa-miR-302c-5p, hsa-miR-509-3-5p, hsa-miR-509-5p, hsa-miR-331-3p, hsa-miR-155-3p, hsa-miR-152-3p, hsa-miR-6779-5p, hsa-miR-513c-3p, hsa-miR-3182, hsa-miR-4469,
hsa-miR-6797-3p, hsa-miR-34c-3p, hsa-miR-548bb-3p, hsa-miR-4279, hsa-miR-106b-5p, hsa-miR-5698, hsa-miR-676-5p, hsa-miR-4508, hsa-miR-328-5p, hsa-miR-4454, hsa-miR-548aq-3p, hsa-miR-5693, hsa-let-7g-3p, hsa-miR-6862-5p, hsa-let-7a-2-3p, hsa-miR-670-3p, hsa-miR-520f-3p, hsa-miR-186-5p, hsa-miR-4722-3p, hsa-miR-302b-5p, hsa-miR-4659b-3p, hsa-miR-8085, hsa-miR-6501-5p, hsa-miR-146a-5p, hsa-miR-34a-5p,
hsa-miR-7843-5p, hsa-miR-3133, hsa-miR-205-5p, hsa-let-7g-5p, hsa-miR-302d-5p, hsa-miR-367-5p, hsa-miR-24-3p, hsa-miR-4430, hsa-miR-6727-3p, hsa-miR-3148, hsa-miR-431-5p, hsa-miR-5011-5p, hsa-miR-3913-5p, hsa-miR-5584-3p, hsa-miR-548ae-3p, hsa-miR-6733-5p, hsa-miR-583, hsa-miR-3164, hsa-miR-125a-3p, hsa-miR-31-5p, hsa-miR-6756-5p, hsa-miR-30c-2-3p, hsa-miR-187-5p, hsa-miR-1234-3p, hsa-miR-4287,
hsa-miR-6883-5p, hsa-miR-3125, hsa-miR-6780a-5p, hsa-miR-2467-3p, hsa-miR-3199, hsa-miR-6089, hsa-miR-4687-3p, hsa-miR-335-5p, hsa-miR-579-3p, hsa-miR-6785-5p, hsa-miR-4695-5p, hsa-miR-5006-3p, hsa-miR-4263, hsa-miR-4257, hsa-miR-4728-5p, hsa-miR-516b-5p, hsa-miR-1267, hsa-miR-4643, hsa-miR-3924, hsa-miR-629-3p, hsa-miR-424-5p, hsa-miR-7977, hsa-miR-4697-3p, hsa-miR-141-3p, hsa-miR-3652,
hsa-miR-1273h-5p, hsa-miR-3202, hsa-miR-149-3p, hsa-miR-4680-5p, hsa-miR-504-3p, hsa-miR-6859-5p, hsa-miR-497-5p, hsa-miR-552-5p, hsa-miR-6856-5p, hsa-miR-548ah-3p, hsa-miR-484, hsa-miR-891a-3p, hsa-miR-4778-3p, hsa-miR-585-5p, hsa-miR-4716-3p, hsa-miR-3622b-5p, hsa-miR-4478, hsa-let-7f-5p, hsa-miR-124-3p, hsa-miR-6831-3p, hsa-miR-744-3p, hsa-miR-4436b-3p, hsa-miR-153-5p, hsa-miR-6794-5p, hsa-miR-4457,
hsa-miR-181a-2-3p, hsa-miR-126-3p, hsa-miR-4715-3p, hsa-miR-6124, hsa-miR-7154-3p, hsa-miR-6864-3p, hsa-miR-15b-5p, hsa-miR-3689a-3p, hsa-miR-483-3p, hsa-miR-365b-5p, hsa-miR-4766-5p, hsa-let-7i-5p, hsa-miR-4635, hsa-miR-7113-3p, hsa-miR-6778-3p, hsa-miR-612, hsa-miR-5190, hsa-miR-564, hsa-let-7d-5p, hsa-miR-939-3p, hsa-miR-23a-5p, hsa-miR-4253, hsa-miR-6832-3p, hsa-miR-3150b-3p, hsa-miR-32-3p,
hsa-miR-122-5p, hsa-miR-23b-5p, hsa-miR-1233-5p, hsa-miR-190a-3p, hsa-miR-3074-5p, hsa-miR-27b-3p, hsa-miR-1183, hsa-miR-6758-5p
